Disease: hypogonadotropic hypogonadism 21 with or without anosmia
Species: Rattus norvegicus
Database: Rat Genome Database disease ontology annotations
Description: A hypogonadotropic hypogonadism that has material basis in heterozygous mutation in the FLRT3 gene on 20p11, sometimes in association with mutations in other genes.
Identifier: DOID:0090093
Synonyms: HH21
Parent terms: is a autosomal dominant disease; is a hypogonadotropic hypogonadism; is a Olfaction Disorders
Evidence codes: ISO sequence orthology

Genes annotated directly (1):
- Flrt3 (fibronectin leucine rich transmembrane protein 3): ISO from OMIM
